Organism: Homo sapiens
Source: Harmonizome dataset Pathway Commons Protein-Protein Interactions
Set type: interacting protein
Association: protein-protein associations from low-throughput or high-throughput protein-protein interaction data
Measurement: association by data aggregation

Genes (1017):
PRRC2C, NEFH, TNPO1, SOS1, ZYX, NQO1, FTSJ3, NUMA1, PRMT5, RPS11, PURA, PSMA5, NUP210, S100A8, NUDC, SRRM1, WDR77, FASN, VCAM1, RAB10, LRCH1, CAPZB, ESR2, HMGB2, BAZ1A,
GSTP1, RBMX, SMCHD1, AP2B1, PHB2, SPECC1, DIAPH1, PYCR1, RPN2, HDAC1, DHX15, EEF1D, CDK5R1, HSPA1B, TRIP12, GNL2, DYNC1H1, TUBB4B, PRMT1, CHCHD3, HNRNPH1, PRKAB1, LRCH2, APOE, EPRS1,
IGHG1, VPS35, ULK2, ATAD3A, IGF2BP2, KRT7, RPL27, POM121, GALK1, MYH4, DDX6, JUP, EIF2AK4, NEXN, PICALM, TIA1, RPL12, HTATSF1, BAIAP2L1, PCBP1, PIP, FERMT3, RPS3, PFN1, KRT5,
FUBP1, MDH2, PCBP2, ACTN4, ZC3H4, SPIN1, MEMO1, RPS25, RPL14, HBA2, MYH7, TAGLN2, LYPLA1, CFL2, DOCK7, DDX5, COIL, UACA, TBL2, GOLGA2, EIF4G1, SPTAN1, NRIP1, EWSR1, ILF3,
RARS1, RPL38, NECTIN2, NUCLEOLIN, PIN1, YWHAZ, PHGDH, SPIN3, GTPBP4, RPL18, MCM2, UBE2M, SRM, HBG2, PRP4K, PAN2, PFKP, HMGA1, SUZ12, SHC1, ESD, SSBP1, MACROH2A1, MYL6, RPS21,
DUSP23, CDK1, CCT7, ATP9A, VAV3, GNL3, YWHAQ, ETF1, RPL11, MYH7B, RPS6, TUBA8, EDC4, RALY, PFKFB3, RPS9, XRCC6, DAZAP1, UTP18, RPS23, ZNF598, DECR1, VAV2, LMO7, SNRPD1,
HNRNPD, HNRNPR, PFDN2, GAPDH, LRPPRC, SMARCA4, TOMM34, RBBP7, EIF3D, EPPK1, TXNDC5, GRB2, DAPK3, SHMT2, RPL13A, CALD1, DDX54, AKR7A2, LAMB1, GCC2, P4HB, SEPTIN7, POLR1E, KRT2, CD59,
MTDH, RPL32, NUP153, UBR5, CSNK1D, G3BP2, PDHA1, NAPA, H1-5, ACTN1, CLTC, PRPF3, PSMD2, POLR1A, GP1BB, ZNF638, ENO1, RPL28, NACA, RPL35, MAGOH, PNP, SP1, RPS12, GOLGA7,
BLVRB, SRSF9, FLNB, RPS5, RPSA, PPP2R2D, POP1, COPRS, RPL3, SMU1, PPP1CA, RAC1, ACTC1, KPNA2, AIMP2, GLYR1, SRPK2, PTEN, PSMD11, MAP3K3, TRAP1, MAPK6, TUBA1C, EIF4A1, TMOD3,
FN1, LRRK2, MYO18A, HSPA8, MRPS15, PARP1, MEST, PPID, EPB41L5, BTRC, PRDX1, TUBA4A, RPS13, RPS20, PSMB6, ERLIN1, SRSF2, STK31, EPS15, PSMD9, RPN1, SEMG2, CTSD, PIK3R2, LARS1,
DDX17, SCYL2, STOM, CDC37, MPRIP, RRP12, NOP10, MYBBP1A, EIF4G2, NAA15, CORO1B, CTNND1, ACTBL2, CYCS, HSD17B10, MYO6, MAPK1, EMD, RPS19, NIPBL, MYO3B, EEF1A1, LRRK1, PPP1CB, RBM3,
CBR1, LYAR, MYH10, ALYREF, MOB1A, SF3B2, BYSL, G3BP1, TIAL1, UBA52, PTPN11, HTRA1, COASY, MYLK2, PPRC1, PHF5A, RRP1, CAPNS1, SEC24C, ACTG1, ARPC4, VGF, PKP3, MYO1D, CAD,
PSMC6, RPLP2, HBG1, SHOC2, SNRNP70, GNAI3, TARS1, SLC25A3, POT1, VCL, TTLL12, RPS3A, AARS1, MRPS9, DCD, LRRC59, SRSF10, RACK1, DKC1, ACO2, IPO5, ITGA5, YBX3, FUBP3, SCIN,
TPM2, TUFM, UBN1, MDN1, LMNB1, RPA1, DDX1, EXOSC4, KRT6A, PLS3, MED17, ITSN2, PWP1, RAB5C, EFTUD2, RPL36AL, H2BC9, RPL26, ARPC2, RPL21, AGFG1, MED4, LMNA, STK38, CBL,
DDOST, RPL10A, QARS, PELP1, S100A6, CIRBP, PRPF8, PSMA3, HOMER2, SPTBN1, MRPS22, H2AC21, SUMO3, MACF1, CDK7, AKAP8, RPS24, PDLIM7, PIK3C3, RBBP4, SLIRP, MAP1LC3B, SLC2A1, NCOA3, MATR3,
CHMP2A, MYO1A, HNRNPH2, GLRX3, ACTR2, TINF2, ACTG2, DLD, DARS1, EEF1G, VAMP8, ANXA1, PPIH, MYH9, RPL23, EIF3L, RPL7, DLST, SRSF6, RFC2, YWHAB, RPL19, CNBP, CSE1L, PABPC3,
SNRNP200, IGF2BP1, FLNC, CHMP4B, DNMT1, SDCBP, EIF4H, GNB1L, EIF4A3, HP1BP3, EZH2, IARS1, RPS26, ACD, PSMA1, RFC1, RPS14, CNTRL, CLIC1, PRDX2, ANXA6, IMPDH2, HNRNPAB, EEF1B2, CNOT1,
ATP5PO, DDX39B, PKM, XPO5, PPP3CA, FARSB, RPS2, WDR18, RBM4, RPL4, RPL15, HNRNPH3, RPL17, ACTR3, RPL23A, RPL5, DNAH2, ARPC1A, TWF1, RBM14, MAPK3, GNB2, GTF3C3, PSIP1, TAOK2,
RPS4X, VARS1, BMI1, HBZ, SNRPA1, TFRC, GTF3C5, MED1, EIF2S1, RPL13, THRAP3, EIF3E, VDAC1, CSNK2B, LARP1, MARCKS, TCP1, FSCN1, MAP4, S100A7, ABCE1, NAT10, HNRNPA2B1, PDCD6IP, TPM4,
PGAM5, ACP1, POTEKP, ACAT1, PPA1, TTC9C, HNRNPL, KANK2, ACSM3, WDR1, SUPT5H, ACSM2B, ELAVL1, NDUFS3, LUC7L2, AK2, SNRPF, NOLC1, SYNCRIP, ARRB2, ZNF512B, CBX3, RPL22, SHROOM3, EEF1A2,
PDCD10, RANGAP1, UBB, TOP1, RAVER1, SEC31A, AHNAK, EIF3B, UNC45A, BASP1, IMMT, VDAC2, DNAJB11, GSTM3, UCK2, PPP1CC, PTCD3, TPM1, MLLT1, DDX42, IPO9, NONO, PPP6R3, ATG13, RAB35,
LAS1L, GMFB, NUP188, WDR36, HNRNPCL1, IGF2R, PRKAG1, KRT17, CLTB, RAN, HEATR1, PCMT1, CTNNA1, SAG, SURF6, GNB4, MYH14, PRKAG2, SRRM2, RFC4, TOP2A, SPECC1L, PABPC4, CPNE1, GCN1,
HNRNPUL1, HSP90AA1, KRT10, KIF2C, UBR4, ARHGAP21, ITGB1, SPTBN2, HNRNPDL, GART, DNAJA2, TUBA3C, LARP4, NUP155, HIP1, SRP14, LRRFIP2, RRP1B, MCM3, BUB3, PRKAA2, HSPD1, ARL2, VIM, KCNAB1,
H3-4, NOP56, DDX18, CCT3, UGDH, NOP58, UBE2D3, LUZP1, BOLA2, MYL12A, IST1, BCLAF1, RPS8, SERPINH1, SF3B1, TUBB3, ESR1, RPS16, HNRNPA0, CCAR1, ECE1, EXOSC10, GMPS, MYO1B, ADAMTSL4,
H2BC12L, TCOF1, PCM1, SLC25A4, TUBB2A, SUGT1, RPL36, RPL29, FHL1, PMVK, BAK1, YBX1, SRSF7, PPIA, GANAB, HADHB, DEK, RPS15A, EGFR, DGKZ, SF1, SYK, H1-1, CACYBP, ANKHD1,
SLC25A5, EEF1E1, MARS1, HSPB1, HNRNPA1L2, RIPK3, TUBB, HRNR, RBM39, H2BC13, PSMD3, UTP3, EIF4E, DOCK6, SF3B3, CRKL, KIF11, CSNK1A1L, CAPRIN1, CCM2L, GTF2B, RUVBL1, MCM7, FLII, MYH13,
EIF4B, DHX9, RPL18A, HSPA9, PAICS, PAWR, CAPZA1, WNK4, APRT, ARRB1, PURB, MYO1C, PHB1, PSMB1, RAB11FIP5, NDUFS1, ITPR3, VAPA, SNUPN, TTC21B, ERH, CORO1C, MYL4, SNRPD3, UBR3,
SNRPD2, HSPA1L, CHUK, RPS10, HNRNPK, CLTA, CCT2, CKAP4, KRT18, DNAJC7, NUDT3, TARDBP, PUM1, AP2S1, PSMA7, GSTM1, YWHAH, ITGA4, STMN1, AFG3L2, AP2M1, LSM3, DNMBP, SVIL, KIDINS220,
KRT16, H1-10, RPL37A, ZFR, SEC61B, NAP1L1, SPOUT1, HNRNPM, EPN1, TCERG1, ZFP91, UBAP2L, RBM10, MIF, CPT1A, EIF3I, CCT8, TERF1, PSMA6, RPS7, TOP2B, RPS27L, MAPRE3, CGN, LEO1,
PPP5C, SERBP1, CPSF7, RPL8, PRDX6, PSMB2, RPLP0, SARS1, YWHAE, TF, EBNA1BP2, CAMK2D, EIF3C, ANXA2, PSME3, DDX50, DGKE, SCAP, PPT1, RAI14, MIDEAS, CAPN1, GSN, ZC3H18, SRSF1,
LIMA1, PPM1A, PTBP1, POLR1F, SDHA, YTHDF2, YARS1, ARPC5, RPS17, HMGB1, RPL35A, RPL6, DDX3X, ATP5F1B, EEF2, KRT19, DOK6, TBC1D15, QKI, RPL30, CDK3, CFL1, UBC, CD2AP, DNM2,
UPF1, GSTK1, HNRNPF, CHD4, ZRANB2, SDC3, DHX30, ACTB, CCT6A, CDK13, NKTR, DDX27, SCRIB, RPL36A, ATP5F1A, TUBA1A, PAFAH1B3, SENP3, PSMA4, STAU1, CBLB, TAB1, HSP90AB1, RANBP1, HSPA5,
PLEC, SUMO2, ARF5, CXCR4, FXR2, ANKRD17, HNRNPC, MTHFD1, H4C6, ASNS, TFAM, ATP5ME, UBTF, HNRNPA3, CTPS1, RPL31, SAFB2, RIMS2, KRT8, LRCH3, PPIL1, H2AC19, GNB1, CDH2, CTTN,
DDX21, EIF3K, KHSRP, HBE1, YWHAG, NUP93, PPP2R1B, NUP205, DIMT1, DST, RCC2, PTPN23, EP400, FBL, PSMD13, RACGAP1, RUVBL2, C1QBP, MRPL19, IPO7, NUDT21, RSU1, NUP133, RPS18, CSNK1A1,
NAA38, NSUN2, UBE2NL, SPINDOC, HACD3, PSMC5, XRCC5, TRPV4, RAP1B, INPPL1, YES1, SAR1B, RPLP1, ALKBH7, H3C2, RAC2, FMR1, ALDH18A1, KRT1, SRPK1, PTGES3, RBM28, HADHA, IKBKG, SFPQ,
HNRNPU, EPS15L1, FKBP4, PPM1B, DRG1, ARSB, NUP214, LUZP2, GTF3C2, NAA10, ARHGEF6, MACROD1, MRPS23, SYNPO, H1-4, NECTIN3, STON2, GTF3C4, OBSL1, MCM6, GRWD1, LBR, HDAC2, VPS41, FUS,
PRKAA1, SUPT16H, TPT1, SNW1, HK2, NKRF, SRP9, MAP1B, LACTB, CDK5, ILF2, LUC7L3, SART3, FLNA, SNU13, WDR6, NOP2, RPS27, PPP2R1A, HSPE1, AIFM1, ACTA1, VASP, CWC15, ZSWIM9,
CRLF3, ATXN2L, BRI3BP, NDUFA2, CLNS1A, STAT5B, CTSH, CAPZA2, MBNL1, SNX3, PI4KA, UBL5, LDHB, CSNK2A1, NEBL, VMAC, RSL1D1, PES1, LDHA, DYNLL1, EIF2A, ARPC3, PPP1R9B, EIF3A, SMN2,
FBXO6, HIP1R, HNRNPA1, ZC3HAV1, MTREX, TMPO, MSN, AFDN, PDCD6, ARR3, MRTO4, CDK2AP2, CALU, DHX16, PRDX3, PRKAB2, SMARCA5, RCC1, RAP2B, CCT4, TUBA1B, ARPC5L, SDHB, VTA1, IQGAP1,
NTPCR, ESYT1, INTS1, PSMD12, FBXO25, CALM1, VCP, FLOT1, TXN, RPS28, MCM5, H2BC17, RPL24, UBE2Q2, NPM1, XPO1, EIF4G3, LGALS1, SND1, RPL7A, WDR26, PRKDC, LONP1, DUT, TLN1,
RPL27A, TUBB6, TRIM28, AP2A1, AP3D1, RPL10, PPP1R12A, POLR1B, ABLIM3, SPTA1, U2AF2, ABLIM1, SSRP1, TUBB4A, PABPC1, MKI67, BTK

Set: DBN1
drebrin 1. The protein encoded by this gene is a cytoplasmic actin-binding protein thought to play a role in the process of neuronal growth. It is a member of the drebrin family of proteins that are developmentally regulated in the brain. A decrease in the amount of this protein in the brain has been implicated as a possible contributing factor in the pathogenesis of memory disturbance in Alzheimer's disease. At least two alternative splice variants encoding different protein isoforms have been described for this gene. [provided by RefSeq, Jul 2008] (NCBI Entrez Gene Database, 1627)
Link: http://www.ncbi.nlm.nih.gov/gene/1627
